GO term: positive regulation of protein localization to endoplasmic reticulum
Species: Canis lupus familiaris
Database: Gene Ontology annotations
Description: Any process that activates or increases the frequency, rate or extent of protein localization to endoplasmic reticulum.
Identifier: GO:1905552
Synonyms: positive regulation of protein localisation in endoplasmic reticulum; positive regulation of protein localization in endoplasmic reticulum; positive regulation of protein localization in ER; up regulation of protein localisation in endoplasmic reticulum; up regulation of protein localization in endoplasmic reticulum; up regulation of protein localization in ER
Parent terms: is a positive regulation of protein localization; is a regulation of protein localization to endoplasmic reticulum
Regulates: positively regulates protein localization to endoplasmic reticulum
Aspect: biological process
Evidence codes: IEA electronic annotation

Genes annotated directly (2):
- DDRGK1 (DDRGK domain containing 1): involved in, IEA
- RTN4 (reticulon 4): involved in, IEA
